microRNA set: neural tube formation (GO:0001841)
Species: Homo sapiens
Database: miEAA, GO Annotations indirect mature

microRNAs (203):
hsa-miR-106a-5p, hsa-miR-106b-5p, hsa-miR-1193, hsa-miR-1207-5p, hsa-miR-122b-3p, hsa-miR-1251-5p, hsa-miR-1252-3p, hsa-miR-1252-5p, hsa-miR-1253, hsa-miR-1267, hsa-miR-1271-3p, hsa-miR-1279, hsa-miR-128-3p, hsa-miR-1287-3p, hsa-miR-129-1-3p, hsa-miR-129-2-3p, hsa-miR-129-5p, hsa-miR-1292-5p, hsa-miR-130a-3p, hsa-miR-130b-3p, hsa-miR-132-3p, hsa-miR-133a-3p, hsa-miR-136-3p, hsa-miR-138-5p, hsa-miR-139-3p,
hsa-miR-140-5p, hsa-miR-145-5p, hsa-miR-1468-3p, hsa-miR-148b-3p, hsa-miR-151a-5p, hsa-miR-17-5p, hsa-miR-185-3p, hsa-miR-191-5p, hsa-miR-197-3p, hsa-miR-19a-3p, hsa-miR-19b-3p, hsa-miR-203a-5p, hsa-miR-204-5p, hsa-miR-20a-5p, hsa-miR-20b-5p, hsa-miR-21-3p, hsa-miR-211-5p, hsa-miR-212-3p, hsa-miR-221-3p, hsa-miR-2392, hsa-miR-25-3p, hsa-miR-2681-5p, hsa-miR-299-5p, hsa-miR-301a-3p, hsa-miR-301b-3p,
hsa-miR-3065-5p, hsa-miR-30a-5p, hsa-miR-30b-5p, hsa-miR-30c-5p, hsa-miR-30d-5p, hsa-miR-30e-5p, hsa-miR-31-5p, hsa-miR-3127-3p, hsa-miR-3134, hsa-miR-3158-5p, hsa-miR-3163, hsa-miR-3187-3p, hsa-miR-32-5p, hsa-miR-320e, hsa-miR-335-5p, hsa-miR-338-3p, hsa-miR-339-5p, hsa-miR-340-5p, hsa-miR-3529-3p, hsa-miR-3613-3p, hsa-miR-3616-5p, hsa-miR-3618, hsa-miR-3622b-5p, hsa-miR-363-3p, hsa-miR-3658,
hsa-miR-3662, hsa-miR-3666, hsa-miR-367-3p, hsa-miR-3689d, hsa-miR-369-3p, hsa-miR-376a-5p, hsa-miR-4270, hsa-miR-4276, hsa-miR-4278, hsa-miR-4279, hsa-miR-4295, hsa-miR-4307, hsa-miR-4315, hsa-miR-432-3p, hsa-miR-4428, hsa-miR-4434, hsa-miR-4435, hsa-miR-4441, hsa-miR-4470, hsa-miR-4475, hsa-miR-4516, hsa-miR-4528, hsa-miR-4531, hsa-miR-454-3p, hsa-miR-455-5p,
hsa-miR-4656, hsa-miR-4659a-5p, hsa-miR-4659b-5p, hsa-miR-4687-5p, hsa-miR-4688, hsa-miR-4698, hsa-miR-4701-5p, hsa-miR-4720-5p, hsa-miR-4760-5p, hsa-miR-4763-3p, hsa-miR-4776-3p, hsa-miR-4790-5p, hsa-miR-4795-5p, hsa-miR-4799-3p, hsa-miR-4802-3p, hsa-miR-489-3p, hsa-miR-505-3p, hsa-miR-5190, hsa-miR-519a-3p, hsa-miR-519b-3p, hsa-miR-519c-3p, hsa-miR-519d-3p, hsa-miR-526b-3p, hsa-miR-539-5p, hsa-miR-548a-3p,
hsa-miR-548ac, hsa-miR-548ae-3p, hsa-miR-548ah-3p, hsa-miR-548aj-3p, hsa-miR-548aj-5p, hsa-miR-548am-3p, hsa-miR-548aq-3p, hsa-miR-548ar-3p, hsa-miR-548aw, hsa-miR-548az-3p, hsa-miR-548az-5p, hsa-miR-548bb-3p, hsa-miR-548c-3p, hsa-miR-548d-3p, hsa-miR-548e-3p, hsa-miR-548f-3p, hsa-miR-548f-5p, hsa-miR-548g-5p, hsa-miR-548h-3p, hsa-miR-548j-3p, hsa-miR-548s, hsa-miR-548t-5p, hsa-miR-548x-3p, hsa-miR-548x-5p, hsa-miR-548z,
hsa-miR-550a-3-5p, hsa-miR-550a-5p, hsa-miR-550b-2-5p, hsa-miR-555, hsa-miR-5571-5p, hsa-miR-5582-3p, hsa-miR-5588-5p, hsa-miR-5590-5p, hsa-miR-561-3p, hsa-miR-5684, hsa-miR-5703, hsa-miR-573, hsa-miR-576-3p, hsa-miR-588, hsa-miR-596, hsa-miR-602, hsa-miR-6082, hsa-miR-6085, hsa-miR-618, hsa-miR-6740-5p, hsa-miR-6743-5p, hsa-miR-6749-3p, hsa-miR-6754-5p, hsa-miR-6756-3p, hsa-miR-6779-3p,
hsa-miR-6789-5p, hsa-miR-6808-5p, hsa-miR-6813-5p, hsa-miR-6824-5p, hsa-miR-6832-3p, hsa-miR-6851-5p, hsa-miR-6853-5p, hsa-miR-6882-5p, hsa-miR-6884-3p, hsa-miR-6885-3p, hsa-miR-6886-3p, hsa-miR-6893-5p, hsa-miR-6894-5p, hsa-miR-7154-3p, hsa-miR-7159-5p, hsa-miR-765, hsa-miR-766-5p, hsa-miR-7844-5p, hsa-miR-7845-5p, hsa-miR-7847-3p, hsa-miR-7854-3p, hsa-miR-8061, hsa-miR-92a-3p, hsa-miR-92b-3p, hsa-miR-93-5p,
hsa-miR-940, hsa-miR-95-5p, hsa-miR-98-5p
